NONMMUG030549
Mus musculus, miEAA, NPInter mature

microRNAs (6):
mmu-miR-351-5p mmu-miR-299a-5p mmu-miR-215-5p mmu-miR-6367 mmu-miR-6394 mmu-miR-192-5p
